TMEM131
Homo sapiens, miEAA, NPInter mature

microRNAs (14):
- hsa-miR-503-3p
- hsa-miR-520f-3p
- hsa-miR-744-3p
- hsa-miR-520c-3p
- hsa-miR-27b-3p
- hsa-miR-520a-5p
- hsa-miR-520b-3p
- hsa-miR-342-3p
- hsa-miR-520e-3p
- hsa-miR-216a-3p
- hsa-miR-302d-3p
- hsa-miR-520d-5p
- hsa-miR-214-5p
- hsa-miR-373-3p
